Organism: Homo sapiens
Source: Enrichr library Rummagene signatures
Set type: gene sets mined from supplementary tables of open-access papers
Resource: https://rummagene.com/

Labelled up (529):
PRCP, LRRN3, ZNG1F, VBP1, UNC5D, PCDH11X, ERBB4, DPH3P1, ST18, TRANK1, BPNT2, LAMA3, CHRM5, GABRB2, SLC7A14, PDGFC, HIGD1A, TRPM3, NRXN1, ALCAM, LRP2, LIFR, MRPL35, CRISPLD1, FNDC3B,
SESN3, PDE1A, ETNK1, DMD, RMDN1, ARL4A, ZMAT4, BMP3, LRIG3, PGAP1, CPE, GFM1, PTPRG, DNAJC10, DSEL, SCAMP1, TWF1, ARHGAP29, PRUNE2, EIF2AK2, DLG1, TLCD4, LMBRD1, FOXP2, ERO1A,
HLA-DRB4, RFC1, WDR12, PYROXD1, HLA-DRB3, SMCHD1, CCDC148, STK32A, DGKB, TTC13, EHHADH, DDAH1, SEMA3A, KCNH5, CDKL2, SNTG1, NHS, TDRD3, RIC3, TOX, SLC1A2, PDZRN4, NAP1L3, FZD4, PIK3R1,
AKAP12, HLA-DRB1, TMEM106B, GTF2E1, RNF180, ACSL3, ME2, GRID2, FAM169A, ARHGAP18, CDH12, PDE4B, LIN28B, RAB11FIP2, PPARGC1A, GABRA4, IMPA1, SEMA3C, MGAT4A, IBTK, PPP1CB, SLA, PKIA, HAS3, NME5,
SPINT1, GALNT13, UFM1, ZHX1, L3MBTL3, IPO8, COX18, PLOD2, CADPS2, HACD3, GPR155, SLC17A6, RUFY3, SLC8A1, CACNA1D, CYP51A1, STC1, STEEP1, MYO1H, GASK1B, DIO3, MGST3, PTER, MPZL3, CACNA1E,
CNTN1, KLHL5, LONRF3, CDH18, AGL, CD47, MATCAP2, PTPRK, SNX7, CXCR4, ZDHHC2, TRPC5, SV2C, UNC5C, GFRA1, NAV3, UTRN, PCDH9, IL1RAP, PATJ, TTC27, PIK3R3, RBMS3, ATP6V1A, LMBR1,
TSHZ2, RANBP2, SLC4A4, RASAL2, GABRA2, LANCL3, PRMT9, MASP1, SASH1, CLTC, BCKDHB, BIRC8, DACH2, SYT16, PAQR3, FZD3, FGFR2, C1QL4, SLC6A15, SLC18B1, PXYLP1, VWC2L, PRMT3, NECAB1, GLRA3,
TRMT9B, SGK1, DHX32, ARHGAP28, NLGN1, UTP15, LRRC7, RIMKLB, ERC1, TATDN3, ASCC3, CDH9, STAMBPL1, GPR63, CNTNAP3B, GPRIN3, THSD7B, SAMD12, TMEM117, OPRK1, ST6GAL2, SLC11A2, IQCB1, SNRPE, MC4R,
PEX11A, NAE1, KCNA2, ST8SIA4, DNAJC3, CNTNAP3, NTRK2, RAB22A, NBN, STYX, SH3BGRL, CALCRL, SEC23A, NR1D2, LRFN5, DGKG, ATP8A2, CNTNAP4, EXOC2, TOP2B, PI4K2B, CDK6, MGAT5, KLHL3, ARHGAP24,
IMPACT, CSMD3, RIMS2, HSD17B12, ARMCX5, AHR, NALCN, BCAT1, ERMP1, ELMOD2, PPFIBP2, SYNE1, LPIN2, MTUS1, ANKEF1, PSMD10, KCNIP4, CCZ1B, COL19A1, UNC13C, B3GLCT, SIDT1, MARCHF1, IRS4, ASPH,
DZIP3, KIF13A, GUCY1A2, MANEA, PLXNC1, ATRX, SPP1, ASAH1, OGFRL1, IQCH, SCN2A, REV3L, LPGAT1, EDIL3, OPA1, USP46, ZNF605, WNK3, MIPOL1, SHC3, NR3C1, ZNG1C, ABCE1, KITLG, TTC39B,
ENPP4, LRRTM3, RIOX2, STXBP3, LCORL, RUNDC3B, CADM2, NDC1, LIN7A, ELAVL2, DARS1, TRAPPC13, CASD1, TBC1D30, AHCYL1, ANO5, BCL2, FLRT2, SEMA6D, LRP12, HSF2BP, ANKRD44, ATL3, FGF14, NDST3,
GRIA2, KCNA4, ADCY2, KCND3, FGF12, ZFPM2, ZC3H12C, GPR22, GCA, LRRC40, FH, LPP, RASSF8, MGAT4C, DLG2, SOX5, MBTPS2, CHML, SORL1, ITGA6, SOX6, RASGRP3, MCUR1, SLX4IP, TMTC1,
ETFA, TMEM168, PPARGC1B, RNF170, KBTBD7, GRM7, SLC4A8, USP16, HECTD2, PPM1K, PKIB, KIF21A, PFKFB2, ICA1, PLXDC2, KIDINS220, EPRS1, USP51, CDH20, BTG1, MRPL42, ICA1L, LPAR4, ZNG1E, ZBTB8A,
GABRG1, RGS17, PRKAR2B, KHDRBS3, CNTN5, EPHA4, DAAM1, PDE3A, RORB, KCNJ2, PAWR, ZFP82, LRP1B, LIPG, CDC50A, RAP2C, TRHDE, HS2ST1, HOOK1, XPNPEP1, EIF4E, UBL3, PPP1R9A, DPH3, ZBTB6,
ATP7A, PCDH11Y, RADX, FAT4, ARAP2, POPDC1, ENDOD1, BLOC1S6, CHRM3, CARMIL1, CTPS2, EPS8, COX6C, PLPP6, CSMD1, KCTD16, LIMCH1, CPEB2, MAGI3, VCAN, HLCS, PLPP3, PRKAA2, ATAD1, CCDC88A,
PYGO1, PTCHD1, CNTNAP3C, ZNF518A, DCLRE1A, DLC1, RIOK3, CFAP97, CIT, INSM2, CHMP2B, LSAMP, SKIL, ARL1, CHODL, CADM1, RCBTB1, B3GAT2, HLA-DRB5, ANK3, REPS2, FZD6, SCAI, NEBL, HLTF,
RIT1, TMOD2, ESRP1, CCDC50, PRCD, GPR12, STARD13, PSD3, CEP126, MTPAP, ELOVL2, GPM6B, RNF217, KCND2, SOSTDC1, INPP4B, DPP10, SLC25A13, ANK2, KBTBD11, RAB31, KCNK10, SDC2, NAB1, PSMD14,
DKK3, GNRH1, IL6ST, OXR1, DDX21, CHL1, CRYBG3, MAP3K21, ZNG1B, DGKI, STXBP6, XPR1, AP5M1, GCSH, ZNF365, WWC2, SLFN5, SMARCA1, MAOA, PHACTR2, POT1, UBE2E1, ZNG1A, CLCN5, YES1,
TNS1, RAB9B, PAK3, GALC, SCGN, XK, FREM2, VWA5A, RFX5, ATP8B4, CCZ1, OSGIN2, PDE1C, CFAP221, CTSC, SLC35B4, IL13RA1, GPR85, SLC4A10, MDGA2, CSRNP3, DSC2, RYR2, FRRS1L, KCTD12,
ID4, NNT, RABL3, EDEM3, NT5DC3, STXBP5L, GLS, GTF2F2, HSD17B4, XIAP, ESRRG, ADAM22, PPIG, GRM5, PUS7L, LMBRD2, SEMA3D, DCHS2, STAR, FUT9, ALKBH8, EPHA7, ATP8A1, GREB1L, HSPA4L,
GUCY1A1, NDP, PRXL2A, ADAMTS9

Gene set: PMC8761019-ACEL-21-e13541-s004.xlsx-Up In Young brain-Ensembl
Study: PMC8761019
